protein prenyltransferase activity
Xenopus tropicalis, Gene Ontology annotations

Catalysis of the covalent addition of an isoprenoid group such as a farnesyl or geranylgeranyl group via thioether linkages to a cysteine residue in a protein.

Identifier: GO:0008318
Parent terms: is a prenyltransferase activity; is a catalytic activity, acting on a protein
Child terms with annotated genes: protein farnesyltransferase activity (2); protein geranylgeranyltransferase activity (5)
Aspect: molecular function
Evidence codes: IEA electronic annotation

Genes annotated directly: enables, IEA (6):
- pggt1b (protein geranylgeranyltransferase type I, beta subunit)
- fnta (farnesyltransferase, CAAX box, subunit alpha)
- fntb (farnesyltransferase, CAAX box, subunit beta)
- ptar1 (protein prenyltransferase alpha subunit repeat containing 1)
- rabggtb (Rab geranylgeranyltransferase subunit beta)
- rabggta (Rab geranylgeranyltransferase subunit alpha)
